CDC42BPB (Homo sapiens): relations recorded in MSigDB transcription factor motif sets

CDC42BPB has its expression controlled by LEF1; MEIS1; TCF4; ZBTB14.